Organism: Homo sapiens
Source: CellMarker 2.0
Tissue: Lung
Condition: normal

Marker genes (7):
- ACVRL1 (activin A receptor like type 1): experiment (PMID 34030460)
- ADGRL4 (adhesion G protein-coupled receptor L4): experiment (PMID 34030460)
- BMPR2 (bone morphogenetic protein receptor type 2): experiment (PMID 34030460)
- CCL21 (C-C motif chemokine ligand 21): experiment (PMID 31892341)
- FLT1 (fms related receptor tyrosine kinase 1): experiment (PMID 34030460)
- PECAM1 (platelet and endothelial cell adhesion molecule 1): experiment (PMID 31892341)
- VWF (von Willebrand factor): experiment (PMID 31892341)

Cell type: Vascular cell, Lung
Papers: scRNA-seq assessment of the human lung, spleen, and esophagus tissue stability after cold preservation. Genome biology 2020 (PMID 31892341) | Integrated Single-Cell Atlas of Endothelial Cells of the Human Lung. Circulation 2021 (PMID 34030460)
